Organism: Arabidopsis thaliana
Source: Gene Ontology annotations
Aspect: biological process
Evidence codes: IBA biological aspect of ancestor; IEA electronic annotation; IGI genetic interaction; IMP mutant phenotype; TAS traceable author statement

Genes annotated directly (12):
- GLX1 (glyoxalase/bleomycin resistance protein/dioxygenase superfamily protein): acts upstream of or within, IGI with SGD:S000004463 PMID:27415831 | involved in, IBA; IEA
- GLX2-4 (glyoxalase 2-4): involved in, IEA
- AT1G08110 (lactoylglutathione lyase family protein / glyoxalase I family protein): acts upstream of or within, IGI with SGD:S000004463 PMID:27415831
- GLX2-5 (glyoxalase 2-5): involved in, IEA
- DJ1D (Class I glutamine amidotransferase-like superfamily protein): involved in, IEA
- AT1G67280 (Glyoxalase/Bleomycin resistance protein/Dioxygenase superfamily protein): acts upstream of or within, IGI with SGD:S000004463 PMID:27415831 | involved in, IBA; IEA
- DJ1C (Class I glutamine amidotransferase-like superfamily protein): involved in, IBA
- DJ1A (Class I glutamine amidotransferase-like superfamily protein): involved in, IBA
- GLY2 (Metallo-hydrolase/oxidoreductase superfamily protein): acts upstream of or within, TAS PMID:9065762 | involved in, IEA
- DJ1B (Class I glutamine amidotransferase-like superfamily protein): involved in, IBA
- GLX2-1 (glyoxalase 2-1): acts upstream of or within, TAS PMID:9349270 | involved in, IEA
- AT5G06580 (FAD-linked oxidases family protein): acts upstream of or within, IMP PMID:22155004 | involved in, IMP PMID:19586914

GO term: methylglyoxal catabolic process
The chemical reactions and pathways resulting in the breakdown of methylglyoxal, CH3-CO-CHO, the aldehyde of pyruvic acid.
Identifier: GO:0051596
Synonyms: methylglyoxal breakdown; methylglyoxal catabolism; methylglyoxal degradation
Parent terms: is a methylglyoxal metabolic process; is a ketone catabolic process; is a aldehyde catabolic process; is a cellular detoxification of methylglyoxal
